# mitral valve prolapse

Organism: Homo sapiens
Source: GenCC gene-disease validity submissions

Genes (3):
- PDLIM7 (PDZ and LIM domain 7): limited (autosomal dominant, Ambry Genetics)
- TLL1 (tolloid like 1): limited (autosomal dominant, Ambry Genetics)
- DZIP1 (DAZ interacting zinc finger protein 1): moderate (autosomal dominant, PanelApp Australia) PMID:31118289 PMID:33811421

Identifier: MONDO:0004910
